# holocarboxylase synthetase deficiency

Organism: Homo sapiens
Source: DISEASES (Jensen lab), knowledge channel; confidence from 1 to 5

A multiple carboxylase deficiency that involves a deficiency in holocarboxylase synthetase.

Genes annotated directly (1):
- HLCS (holocarboxylase synthetase): confidence 5, MedlinePlus

Identifier: DOID:859
Synonyms: biotin-(propionyl-CoA-carboxylase) ligase deficiency; Early Onset Biotin Responsive Multiple Carboxylase Deficiency; Early Onset Combined Carboxylase Deficiency; HLCS Deficiencies; HLCS Deficiency; Holocarboxylase Synthetase Deficiencies
Parent terms: is a multiple carboxylase deficiency
